LCLC-97TM1
Homo sapiens, Enrichr library DepMap WG CRISPR Screens Sanger CellLines 2019

Set type: genes whose CRISPR knockout reduces the fitness of a cancer cell line
Resource: https://depmap.org/

Genes (150):
- ZNF564 (zinc finger protein 564)
- LCE3D (late cornified envelope 3D)
- ARL1 (ARF like GTPase 1)
- PLA2G10 (phospholipase A2 group X)
- MCTS1 (MCTS1 re-initiation and release factor)
- PPP1CA (protein phosphatase 1 catalytic subunit alpha)
- COMMD3 (COMM domain containing 3)
- ZBED11 (zinc finger BED-type containing 11)
- SEC14L2 (SEC14 like lipid binding 2)
- DDX3X (DEAD-box helicase 3 X-linked)
- PRKRIP1 (PRKR interacting protein 1)
- DNAJA1 (DnaJ heat shock protein family (Hsp40) member A1)
- PRAMEF13 (PRAME family member 13)
- PPIL1 (peptidylprolyl isomerase like 1)
- RNF182 (ring finger protein 182)
- NEK5 (NIMA related kinase 5)
- NUCB2 (nucleobindin 2)
- TIPARP (TCDD inducible poly(ADP-ribose) polymerase)
- SCAP (SREBF chaperone)
- CEP55 (centrosomal protein 55)
- MCMDC2 (minichromosome maintenance domain containing 2)
- MAP2K4 (mitogen-activated protein kinase kinase 4)
- ZNF705D (zinc finger protein 705D)
- IL2RA (interleukin 2 receptor subunit alpha)
- DNAJB6 (DnaJ heat shock protein family (Hsp40) member B6)
- PPP3CB (protein phosphatase 3 catalytic subunit beta)
- MAGED4B (MAGE family member D4B)
- USP46 (ubiquitin specific peptidase 46)
- IQCB1 (IQ motif containing B1)
- UGT3A2 (UDP glycosyltransferase family 3 member A2)
- ZNF91 (zinc finger protein 91)
- VN1R1 (vomeronasal 1 receptor 1)
- CAPZA2 (capping actin protein of muscle Z-line subunit alpha 2)
- MUC20 (mucin 20, cell surface associated)
- RBM7 (RNA binding motif protein 7)
- AP1S2 (adaptor related protein complex 1 subunit sigma 2)
- EMC1 (ER membrane protein complex subunit 1)
- PHGR1 (proline, histidine and glycine rich 1)
- SPINK14 (serine peptidase inhibitor Kazal type 14 (putative))
- MIX23 (mitochondrial matrix import factor 23)
- RCOR1 (REST corepressor 1)
- ANKMY2 (ankyrin repeat and MYND domain containing 2)
- BNIP3 (BCL2 interacting protein 3)
- KRTAP9-2 (keratin associated protein 9-2)
- TMSB15A (thymosin beta 15A)
- ZNF484 (zinc finger protein 484)
- MBD3L3 (methyl-CpG binding domain protein 3 like 3)
- LLPH (LLP homolog, long-term synaptic facilitation factor)
- FAM133A (family with sequence similarity 133 member A)
- ADH5 (alcohol dehydrogenase 5 (class III), chi polypeptide)
- MPPE1 (metallophosphoesterase 1)
- SAFB (scaffold attachment factor B)
- DCTN4 (dynactin subunit 4)
- COX19 (cytochrome c oxidase assembly factor COX19)
- ATP5MJ (ATP synthase membrane subunit j)
- PIK3CA (phosphatidylinositol-4,5-bisphosphate 3-kinase catalytic subunit alpha)
- RAD9B (RAD9 checkpoint clamp component B)
- PNPLA8 (patatin like domain 8, phospholipase A2)
- TAS2R10 (taste 2 receptor member 10)
- CIAO2A (cytosolic iron-sulfur assembly component 2A)
- KRTAP5-5 (keratin associated protein 5-5)
- LAGE3 (L antigen family member 3)
- ZRSR2 (zinc finger CCCH-type, RNA binding motif and serine/arginine rich 2)
- NSMCE2 (NSE2 SUMO ligase component of SMC5/6 complex)
- ARHGAP11A (Rho GTPase activating protein 11A)
- NME1-NME2 (NME1-NME2 readthrough)
- ERGIC2 (ERGIC and golgi 2)
- SMIM20 (small integral membrane protein 20)
- KRAS (KRas proto-oncogene, GTPase)
- ERVV-2 (endogenous retrovirus group V member 2, envelope)
- ANGPT1 (angiopoietin 1)
- GMNN (geminin DNA replication inhibitor)
- IFNA4 (interferon alpha 4)
- APIP (APAF1 interacting protein)
- PIGW (phosphatidylinositol glycan anchor biosynthesis class W)
- ZNF823 (zinc finger protein 823)
- UBE2H (ubiquitin conjugating enzyme E2 H)
- CFLAR (CASP8 and FADD like apoptosis regulator)
- ICE2 (interactor of little elongation complex ELL subunit 2)
- KIAA1143 (KIAA1143)
- ZNF501 (zinc finger protein 501)
- HSP90B1 (heat shock protein 90 beta family member 1)
- ERP44 (endoplasmic reticulum protein 44)
- KLF16 (KLF transcription factor 16)
- UGT1A5 (UDP glucuronosyltransferase family 1 member A5)
- NIT2 (nitrilase family member 2)
- VPS41 (VPS41 subunit of HOPS complex)
- NAE1 (NEDD8 activating enzyme E1 subunit 1)
- RNF4 (ring finger protein 4)
- CRIPT (CXXC repeat containing interactor of PDZ3 domain)
- ZMYM1 (zinc finger MYM-type containing 1)
- CIMAP3 (ciliary microtubule associated protein 3)
- PFDN1 (prefoldin subunit 1)
- COX20 (cytochrome c oxidase assembly factor COX20)
- NXT1 (nuclear transport factor 2 like export factor 1)
- EXOSC1 (exosome component 1)
- ZNF69 (zinc finger protein 69)
- AGR3 (anterior gradient 3, protein disulphide isomerase family member)
- CCR4 (C-C motif chemokine receptor 4)
- DEFB129 (defensin beta 129)
- SELENOK (selenoprotein K)
- HNRNPH3 (heterogeneous nuclear ribonucleoprotein H3)
- PIK3R3 (phosphoinositide-3-kinase regulatory subunit 3)
- HEPN1 (hepatocellular carcinoma, down-regulated 1)
- RPS6KB1 (ribosomal protein S6 kinase B1)
- BPTF (bromodomain PHD finger transcription factor)
- SLITRK2 (SLIT and NTRK like family member 2)
- SETDB2 (SET domain bifurcated histone lysine methyltransferase 2)
- RNF24 (ring finger protein 24)
- ANP32B (acidic nuclear phosphoprotein 32 family member B)
- PALM2AKAP2 (PALM2 and AKAP2 fusion)
- BARD1 (BRCA1 associated RING domain 1)
- MOB4 (MOB family member 4, phocein)
- NSMCE3 (NSE3 component of SMC5/6 complex)
- GOT2 (glutamic-oxaloacetic transaminase 2)
- VPS50 (VPS50 subunit of EARP/GARPII complex)
- HMGN1 (high mobility group nucleosome binding domain 1)
- RIC1 (RIC1 partner of RAB6A GEF complex)
- FAM133B (family with sequence similarity 133 member B)
- C8orf44 (chromosome 8 putative open reading frame 44)
- CHMP5 (charged multivesicular body protein 5)
- MORN2 (MORN repeat containing 2)
- RAB10 (RAB10, member RAS oncogene family)
- RFC1 (replication factor C subunit 1)
- ZNF431 (zinc finger protein 431)
- MTRF1L (mitochondrial translation release factor 1 like)
- BORA (BORA aurora kinase A activator)
- VTI1B (vesicle transport through interaction with t-SNAREs 1B)
- RWDD4 (RWD domain containing 4)
- STXBP3 (syntaxin binding protein 3)
- CYP3A43 (cytochrome P450 family 3 subfamily A member 43)
- NME2 (NME/NM23 nucleoside diphosphate kinase 2)
- AK1 (adenylate kinase 1)
- UCHL5 (ubiquitin C-terminal hydrolase L5)
- RMI1 (RecQ mediated genome instability 1)
- STPG2 (sperm tail PG-rich repeat containing 2)
- KAT6A (lysine acetyltransferase 6A)
- PSMC5 (proteasome 26S subunit, ATPase 5)
- DAP (death associated protein)
- SNX1 (sorting nexin 1)
- CRTAM (cytotoxic and regulatory T cell molecule)
- VN1R2 (vomeronasal 1 receptor 2)
- RGS13 (regulator of G protein signaling 13)
- CD9 (CD9 molecule)
- WDR46 (WD repeat domain 46)
- BOLA3 (bolA family member 3)
- KRTAP5-7 (keratin associated protein 5-7)
- RAB11A (RAB11A, member RAS oncogene family)
- SUGT1 (SGT1 assembly cochaperone of MIS12 kinetochore complex)
- SNAP23 (synaptosome associated protein 23)
